GO term: sensory epithelium regeneration
Species: Rattus norvegicus
Database: Gene Ontology annotations
Description: The regrowth of a sensory epithelium following its loss or destruction.
Identifier: GO:0070654
Parent terms: is a epithelium regeneration
Aspect: biological process
Evidence codes: IEA electronic annotation; ISO sequence orthology

Genes annotated directly (1):
- Ascl3 (achaete-scute family bHLH transcription factor 3): involved in, IEA; ISO
